Gene set: Mouse 38 Sncg
Species: Mus musculus
Database: Enrichr library Allen Brain Atlas 10x scRNA 2021
Set type: marker genes of a cell type
Resource: https://portal.brain-map.org/

Up-regulated or higher (150):
4930570B17Rik, Acox1, Akap17b, Ammecr1l, Ankrd13a, Ano6, Anp32e, Arl5a, Armc8, Azi2, Bbx, Bcat1, Bltp2, Bola2, Ca2, Cacng4, Ccdc34, Ccnh, Cep164, Cers5, Champ1, Chrnb2, Chsy1, Cited2, Cnr1,
Col25a1, Crtac1, Cspp1, Cygb, Dclk2, Dcx, Dhx32, Dnajb4, Dpy19l1, Dpy19l4, Dpysl4, Dpysl5, Eif2s3x, Ell2, Enho, Erlin2, Fam20c, Fgf1, Fhl1, Fut8, Galnt1, Gclm, Gfpt1, Glul, Gm20696,
Gm29514, Gng4, Golga1, Golga7, Grb10, Hapstr1, Hipk1, Hmbox1, Hnrnph2, Homer2, Ifngr2, Igsf11, Impdh1, Kctd12, Kif13b, Klhl28, Krt1, Lgr4, Lpcat1, Lrp8, Mbip, Med12l, Megf11, Metap1d, Mgat5b,
Mid2, Mrpl45, Mrpl52, Msantd4, Mtss1, Mtss2, Mtx2, Mvb12b, Myef2, Nampt, Ngrn, P2ry14, Pag1, Pbx3, Pcbp3, Pdcl, Pigt, Pip4p2, Pja1, Plppr1, Ppp1r14b, Prkaa2, Prr3, Psen1, Ptpn11,
Rab18, Rab21, Ralgapb, Rbmx, Rfk, Rgmb, Rgs8, Rpl15, Rprd1b, Scrt1, Sfr1, Sfxn1, Shoc2, Shtn1, Slc38a2, Smarca1, Sncaip, Snx24, St6gal1, St8sia4, Syndig1l, Tatdn1, Tbl1x, Tcta, Tfcp2,
Tmem169, Tmem33, Tmtc2, Tmx1, Tnfaip8l3, Tnks, Trim62, Tsen34, Ttc28, Tut4, Txnl1, Ubfd1, Ubr5, Ugcg, Uri1, Vldlr, Wdr37, Wdr41, Wnt5a, Yjefn3, Ypel5, Zfp512, Zfp664, Zfp704, Zhx3

Down-regulated or lower (37):
Adcy1 B230209E15Rik B4galt6 Cacna1a Cacna1e Cacnb2 Clstn2 Cntn3 Cx3cl1 Dgki Dok6 Elavl4 Ensa Gria3 Grm7 Kcnq3 Klf9 Nebl Nefl Nell2 Pcdh9 Pde1a Phf24 Pkia Ppp2r2b
Prickle1 Prkcg Ptprg Rgs7 Robo1 Gda Slc8a1 Smim48 Spock1 Sv2b Syt16 Syt7
